# myoclonic epilepsy of Lafora 1

Organism: Homo sapiens
Source: GenCC gene-disease validity submissions

Genes (1):
- NHLRC1 (NHL repeat containing E3 ubiquitin protein ligase 1): strong (autosomal recessive, PanelApp Australia) PMID:12958597 PMID:21505799

Identifier: MONDO:0958199
